Disease: premenstrual tension
Species: Homo sapiens
Database: Alliance of Genome Resources disease annotations
Description: A combination of distressing physical, psychologic, or behavioral changes that occur during the luteal phase of the menstrual cycle. Symptoms of PMS are diverse (such as pain, water-retention, anxiety, cravings, and depression) and they diminish markedly 2 or 3 days after the initiation of menses.
Identifier: DOID:727
Synonyms: Premenstrual Syndrome; Premenstrual Tensions
Parent terms: is a female reproductive system disease; is a Menstruation Disturbances
Evidence codes: IEA electronic annotation

Associated genes (1):
- TPH2 (tryptophan hydroxylase 2): marker via orthology, IEA based on Tph2 (Rno)
